Compound: RO3206363-000
Species: Homo sapiens
Database: Probes & Drugs

Targets (21):
- NQO2 (N-ribosyldihydronicotinamide:quinone dehydrogenase 2): inhibitor; biochemical pActivity 6.14
- PRKD1 (protein kinase D1): inhibitor; biochemical pActivity 6.46
- STK26 (serine/threonine kinase 26): inhibitor; biochemical pActivity 5.84
- ACOX1 (acyl-CoA oxidase 1): inhibitor; biochemical pActivity 5.81
- PRKAG1 (protein kinase AMP-activated non-catalytic subunit gamma 1): inhibitor; biochemical pActivity 7.0
- STK4 (serine/threonine kinase 4): inhibitor; biochemical pActivity 6.78
- PRKCQ (protein kinase C theta): inhibitor; biochemical pActivity 7.08
- HCK (HCK proto-oncogene, Src family tyrosine kinase): inhibitor; biochemical pActivity 5.93
- FLT4 (fms related receptor tyrosine kinase 4): inhibitor; biochemical pActivity 5.75
- STRADA (STE20 related adaptor alpha): inhibitor; biochemical pActivity 5.69
- EPHB2 (EPH receptor B2): inhibitor; biochemical pActivity 5.84
- PYGL (glycogen phosphorylase L): inhibitor; biochemical pActivity 5.73
- CSNK2A2 (casein kinase 2 alpha 2): inhibitor; biochemical pActivity 5.8
- GSK3A (glycogen synthase kinase 3 alpha): inhibitor; biochemical pActivity 6.3
- AKT2 (AKT serine/threonine kinase 2): inhibitor; biochemical pActivity 6.83
- MAPK9 (mitogen-activated protein kinase 9): inhibitor; biochemical pActivity 6.88
- GSK3B (glycogen synthase kinase 3 beta): inhibitor; biochemical pActivity 6.14
- PRKX (protein kinase cAMP-dependent X-linked catalytic subunit): inhibitor; biochemical pActivity 5.79
- AKT1 (AKT serine/threonine kinase 1): inhibitor; biochemical pActivity 6.74
- PIK3CD (phosphatidylinositol-4,5-bisphosphate 3-kinase catalytic subunit delta): inhibitor; biochemical pActivity 8.03
- PRKCA (protein kinase C alpha): biochemical pActivity 5.18
